GO term: serine transport
Species: Rattus norvegicus
Database: Gene Ontology annotations
Description: The directed movement of L-serine, 2-amino-3-hydroxypropanoic acid, into, out of or within a cell, or between cells, by means of some agent such as a transporter or pore.
Identifier: GO:0032329
Parent terms: is a neutral amino acid transport; is a carboxylic acid transport; is a nitrogen compound transport
Child terms with annotated genes: L-serine transport (6); D-serine transmembrane transport (2); serine import across plasma membrane (3); serine import into mitochondrion (3)
Aspect: biological process
Evidence codes: IBA biological aspect of ancestor; ISO sequence orthology

Genes annotated directly (1):
- Slc38a5 (solute carrier family 38, member 5): involved in, IBA; ISO

Further genes annotated to more specific terms (8):
Nfkbie, Slc1a5, Slc1a4, Sfxn3, Slc38a2, Slc7a10, Sfxn1, Sfxn2
